microRNA set: NONMMUG033651
Species: Mus musculus
Database: miEAA, NPInter precursor

microRNAs (2):
- mmu-mir-132
- mmu-mir-455
